Organism: Danio rerio
Source: FishEnrichr library GO Cellular Component 2018
Set type: genes annotated to a Gene Ontology cellular component

Genes (114):
tuba4l si:ch1073-266p11 kif1c aurkb drc4 tuba8l4 kif7 kif5aa nusap1 tubb2 tuba8l3 kif2c tuba1c kif2a clasp2 katnal1 ska3 kif5bb kif20ba tppp2 tubb1 kif5c kif5ba arl3b kif17
reep2 si:ch211-257p13 kif21a macf1a kif16ba kif16bb tuba1a kif26ba camsap1b kif3cb ift70 kif20bb zgc:56231 tubb4ba tube1 kif25 dcdc2b kif26ab si:ch73-375g18 kif19 tuba7l mapre1b si:dkey-96l17 map1sa ska2
tubb5 saxo2 aurka kif1b mapre3a pafah1b1b map1sb kif13ba kif13bb tubb6 tubg1 kif1ab gas2l3 si:ch73-199e17 si:dkey-26i13 tuba1b kifc1 map1aa tppp3 kif14 kif3a tuba2 si:ch211-153a8 kifc3 si:ch211-114n24
kif15 tuba8l2 mapre2 kif5ab stard9 ska1 kif1aa kif22 mapre1a kif18a apc2 kif21b map1ab cenpe kif13a tubb4bb map9 map1b tuba5 kif4 map6b krit1 mapre3b si:ch211-63b16 si:ch211-220d9
kif23 kif26bb tubd1 kif11 kif26aa map6a selenos kif20a cep162 pafah1b1a tubb4bl kif3b kif6 zgc:65894

Gene set: microtubule (GO:0005874)
